Organism: Rattus norvegicus
Source: Gene Ontology annotations
Aspect: biological process
Evidence codes: ISO sequence orthology

Genes annotated directly (4):
- Dnajb6 (DnaJ heat shock protein family (Hsp40) member B6): acts upstream of or within, ISO
- Pagr1 (Paxip1-associated glutamate-rich protein 1): acts upstream of or within, ISO
- Paxip1 (PAX interacting protein 1): involved in, ISO
- Tmed2 (transmembrane p24 trafficking protein 2): acts upstream of or within, ISO

Further genes annotated to more specific terms (7):
Htra1, Ascl2, Dnmt3l, E2f7, Fzd5, E2f8, Map3k4

GO term: chorion development
The biological process whose specific outcome is the progression of a chorion from an initial condition to its mature state. This process begins with the formation of the structure and ends with the mature structure. The chorion is an extraembryonic membrane.
Identifier: GO:0060717
Parent terms: is a extraembryonic membrane development
Child terms with annotated genes: chorionic trophoblast cell differentiation (7)
